Set: NMD2
Species: Saccharomyces cerevisiae
Database: YeastEnrichr library GO Biological Process 2018
Set type: genes annotated to a Gene Ontology biological process

Genes (68):
- NAM7 (ATP-dependent RNA helicase NAM7)
- CCR4 (CCR4-NOT core exoribonuclease subunit CCR4)
- PSO2 (DNA cross-link repair protein PSO2)
- TRA1 (histone acetyltransferase TRA1)
- SLX4 (Slx4p)
- RAD1 (ssDNA endodeoxyribonuclease RAD1)
- NSE1 (Smc5-Smc6 complex subunit NSE1)
- EPL1 (Epl1p)
- OGG1 (8-oxoguanine glycosylase OGG1)
- MSH2 (mismatch repair ATPase MSH2)
- DIN7 (exodeoxyribonuclease DIN7)
- RAD6 (E2 ubiquitin-conjugating protein RAD6)
- BUD32 (serine/threonine protein kinase BUD32)
- RIF1 (DNA-binding protein RIF1)
- MAG1 (DNA-3-methyladenine glycosylase II)
- CTF18 (Ctf18p)
- HEK2 (Hek2p)
- XRS2 (Xrs2p)
- CTF3 (Ctf3p)
- NSE3 (Smc5-Smc6 complex subunit NSE3)
- SAE2 (ssDNA endodeoxyribonuclease SAE2)
- HPR1 (Hpr1p)
- TSA1 (thioredoxin peroxidase TSA1)
- MGS1 (ssDNA-dependent ATPase MGS1)
- NSE5 (Smc5-Smc6 complex subunit NSE5)
- RFA1 (replication factor A subunit protein RFA1)
- NTG2 (bifunctional N-glycosylase/AP lyase NTG2)
- HMI1 (ATP-dependent 3'-5' DNA helicase)
- HRR25 (serine/threonine protein kinase HRR25)
- TPP1 (polynucleotide 3'-phosphatase)
- PDS5 (sister chromatid cohesion factor PDS5)
- MSH3 (mismatch repair protein MSH3)
- ADK1 (adenylate kinase ADK1)
- RAD4 (Rad4p)
- CLF1 (Clf1p)
- MHR1 (mitochondrial 54S ribosomal protein mL67 MHR1)
- UNG1 (uracil-DNA glycosylase)
- THP2 (Thp2p)
- SIR3 (chromatin-silencing protein SIR3)
- MRE11 (MRX complex nuclease subunit)
- PAN3 (PAN-complex poly(A)-binding subunit PAN3)
- SFH1 (Sfh1p)
- MRC1 (chromatin-modulating protein MRC1)
- SRS2 (DNA helicase SRS2)
- DEF1 (DNA damage-responsive RNA polymerase-degradation factor DEF1)
- RPS3 (40S ribosomal protein uS3 RPS3)
- RAD9 (chromatin-binding protein RAD9)
- NTG1 (bifunctional N-glycosylase/AP lyase NTG1)
- YKU70 (ATP-dependent DNA helicase YKU70)
- PBP2 (telomere maintenance protein PBP2)
- MSH1 (mismatch repair ATPase MSH1)
- RRD1 (peptidylprolyl isomerase RRD1)
- YKU80 (ATP-dependent DNA helicase YKU80)
- RFA2 (Rfa2p)
- ECO1 (Eco1p)
- CTF4 (chromatin-binding protein CTF4)
- DDC1 (Ddc1p)
- RDH54 (DNA-dependent ATPase RDH54)
- KRE29 (Smc5-Smc6 complex subunit KRE29)
- MSH6 (mismatch repair ATPase MSH6)
- BRE2 (Bre2p)
- RFA3 (Rfa3p)
- NSE4 (Smc5-Smc6 complex subunit NSE4)
- SLX8 (SUMO-targeted ubiquitin ligase complex subunit SLX8)
- SLX5 (SUMO-targeted ubiquitin ligase complex subunit SLX5)
- MET30 (ubiquitin-binding SDF ubiquitin ligase complex subunit MET30)
- FOB1 (replication fork barrier binding protein FOB1)
- LYS20 (homocitrate synthase LYS20)
